procollagen-proline 4-dioxygenase complex
Canis lupus familiaris, Gene Ontology annotations

A protein complex that catalyzes the formation of procollagen trans-4-hydroxy-L-proline and succinate from procollagen L-proline and 2-oxoglutarate, requiring Fe2+ and ascorbate. Contains two alpha subunits that contribute to most parts of the catalytic sites, and two beta subunits that are identical to protein-disulfide isomerase.

Identifier: GO:0016222
Parent terms: is a endoplasmic reticulum protein-containing complex; is a oxidoreductase complex
Aspect: cellular component
Evidence codes: IBA biological aspect of ancestor; IEA electronic annotation

Genes annotated directly (3):
- P4HA1 (prolyl 4-hydroxylase subunit alpha 1): part of, IBA
- P4HA3 (prolyl 4-hydroxylase subunit alpha 3): part of, IBA
- P4HB (prolyl 4-hydroxylase subunit beta): part of, IEA
